aniridia
Homo sapiens, GenCC gene-disease validity submissions

Identifier: MONDO:0019172

Genes (2):
- FOXC1 (forkhead box C1): strong (autosomal dominant, Genomics England PanelApp) PMID:19279310 PMID:25691405
- PITX2 (paired like homeodomain 2): moderate (autosomal dominant, Genomics England PanelApp) PMID:21423868 PMID:27124303

Shown not to apply (1):
- FOXD3 (forkhead box D3): disputed evidence (autosomal dominant, ClinGen) PMID:12381664 PMID:22815627
